Organism: Rattus norvegicus
Source: Gene Ontology annotations
Aspect: molecular function
Evidence codes: IBA biological aspect of ancestor; IDA direct assay; IEA electronic annotation; IMP mutant phenotype; ISO sequence orthology; ISS sequence or structural similarity

Genes annotated directly (9):
- Nradd (neurotrophin receptor associated death domain): enables, IBA
- Ntrk1 (neurotrophic receptor tyrosine kinase 1): enables, IDA PMID:9753156; ISS; ISO
- Pcsk6 (proprotein convertase subtilisin/kexin type 6): enables, ISO
- Ngfr: enables, IDA PMID:3027580; IBA; IEA; ISO
- A2m (alpha-2-macroglobulin): enables, IDA PMID:11813239; IEA
- Pzp2 (PZP alpha-2-macroglobulin like 2): enables, IDA PMID:11813239; IEA
- Ntf3 (neurotrophin 3): enables, IMP PMID:2164684
- Furin (furin (paired basic amino acid cleaving enzyme)): enables, ISO
- Sort1 (sortilin 1): enables, ISO

Shown not to apply (1):
- Ntrk1 : enables, ISO

GO term: nerve growth factor binding
Binding to nerve growth factor (NGF).
Identifier: GO:0048406
Synonyms: beta-nerve growth factor binding; NGF binding
Parent terms: is a neurotrophin binding
